CALML3 (Homo sapiens): relations recorded in curated interaction databases

CALML3 interacts with ACTMAP (IntAct/BioGRID) [PMID 28514442]; ADAT2 (BioGRID) [PMID 33961781]; ADH1C (BioGRID) [PMID 33961781]; AGPAT1 (BioGRID) [PMID 33961781]; ANAPC10 (BioGRID) [PMID 33961781]; ANLN (IntAct/BioGRID) [PMID 26496610, 33961781]; ANXA9 (BioGRID) [PMID 33961781]; ARFIP2 (BioGRID) [PMID 33961781]; ARHGAP21 (BioGRID) [PMID 33961781]; ARHGAP8 (BioGRID) [PMID 33961781]; ARL15 (BioGRID) [PMID 33961781]; ARNT (BioGRID) [PMID 33961781]; ARNT2 (BioGRID) [PMID 33961781]; ATP2B3 (BioGRID) [PMID 33961781]; BCL2L12 (BioGRID) [PMID 33961781]; BHLHE40 (IntAct/BioGRID) [PMID 21988832]; BLTP3A (BioGRID) [PMID 33961781]; BTF3 (BioGRID) [PMID 33644029]; C11orf65 (IntAct/BioGRID) [PMID 25416956]; C15orf40 (BioGRID) [PMID 33961781]; C18orf21 (BioGRID) [PMID 33961781]; C1orf35 (BioGRID) [PMID 33961781]; C9orf40 (BioGRID) [PMID 33961781]; CALM1 (BioGRID) [PMID 33961781, 35271311]; CALM2 (BioGRID) [PMID 33961781, 35271311].
CALML3 interacts with CALM3 (BioGRID) [PMID 33961781, 35271311]; CAMK1 (BioGRID) [PMID 33961781]; CAMK1D (BioGRID) [PMID 33961781]; CAMK2G (BioGRID) [PMID 33961781]; CAMKMT (BioGRID) [PMID 33961781]; CAPZA2 (BioGRID) [PMID 33961781]; CCDC102A (BioGRID) [PMID 33961781]; CCDC12 (BioGRID) [PMID 33961781]; CCDC82 (IntAct/BioGRID) [PMID 28514442]; CCNB1IP1 (BioGRID) [PMID 33961781]; CCR1 (BioGRID) [PMID 33961781]; CD72 (IntAct/BioGRID) [PMID 28514442]; CDK15 (IntAct/BioGRID) [PMID 28514442]; CFAP97D1 (IntAct/BioGRID) [PMID 26186194, 28514442]; CFTR (IntAct/BioGRID) [PMID 26618866, 31324722]; COASY (IntAct/BioGRID) [PMID 26186194, 28514442]; CRACD (BioGRID) [PMID 33961781]; CSGALNACT1 (BioGRID) [PMID 33961781]; CX3CL1 (BioGRID) [PMID 33961781]; CXorf66 (BioGRID) [PMID 33961781]; DCTN6 (BioGRID) [PMID 33961781]; DDX19B (IntAct/BioGRID) [PMID 26186194, 28514442]; DHRS12 (BioGRID) [PMID 33961781]; DPF2 (BioGRID) [PMID 28533407]; DUSP22 (BioGRID) [PMID 33961781].
CALML3 interacts with E2F6 (BioGRID) [PMID 33961781]; ECT2 (BioGRID) [PMID 31586073]; EFNB3 (BioGRID) [PMID 33961781]; EHBP1 (BioGRID) [PMID 33961781]; EIF4E2 (BioGRID) [PMID 33961781]; ELMO1 (IntAct/BioGRID) [PMID 26186194, 28514442, 33961781]; EMC4 (BioGRID) [PMID 33961781]; EPHA4 (BioGRID) [PMID 33961781]; ERCC3 (BioGRID) [PMID 33961781]; ERLEC1 (BioGRID) [PMID 33961781]; ESS2 (BioGRID) [PMID 33961781]; EZH2 (BioGRID) [PMID 24457600, 36517590]; FAM227B (BioGRID) [PMID 33961781]; FBXL4 (IntAct/BioGRID) [PMID 28514442, 33961781]; FBXO3 (BioGRID) [PMID 33961781]; FBXO44 (BioGRID) [PMID 33961781]; FCF1 (IntAct/BioGRID) [PMID 28514442]; FHOD1 (BioGRID) [PMID 33961781]; FLYWCH2 (BioGRID) [PMID 33961781]; FMC1 (BioGRID) [PMID 33961781]; FNDC5 (BioGRID) [PMID 33961781]; FOS (BioGRID) [PMID 33961781]; FOXN3 (BioGRID) [PMID 33961781]; FRMD1 (IntAct/BioGRID) [PMID 28514442, 33961781]; FSTL1 (BioGRID) [PMID 33961781].
CALML3 interacts with FTH1 (IntAct/BioGRID) [PMID 28514442]; FUNDC2 (BioGRID) [PMID 33961781]; GABPA (BioGRID) [PMID 33961781]; GAK (IntAct/BioGRID) [PMID 26496610]; GDF5 (IntAct/BioGRID) [PMID 28514442]; GFER (BioGRID) [PMID 33961781]; GMCL1 (IntAct/BioGRID) [PMID 26186194, 28514442]; GNPAT (BioGRID) [PMID 33961781]; GOT1 (BioGRID) [PMID 33961781]; GPATCH11 (BioGRID) [PMID 33961781]; GPR18 (IntAct/BioGRID) [PMID 26186194, 28514442]; GRAMD1A (BioGRID) [PMID 33961781]; HECW2 (BioGRID) [PMID 24163370]; HINT3 (BioGRID) [PMID 33961781]; HMCES (BioGRID) [PMID 33961781]; HNRNPA1 (BioGRID) [PMID 25324306]; HSDL2 (BioGRID) [PMID 33961781]; HSPA8 (BioGRID) [PMID 32687490]; IK (BioGRID) [PMID 33961781]; IL31RA (IntAct/BioGRID) [PMID 28514442]; INTS9 (BioGRID) [PMID 33961781]; IQCB1 (IntAct/BioGRID) [PMID 32296183]; IQCN (IntAct/BioGRID/HPRD) [PMID 16189514, 25416956]; IQGAP1 (BioGRID) [PMID 33961781]; IQGAP2 (BioGRID) [PMID 33961781].
CALML3 interacts with ISCA2 (BioGRID) [PMID 33961781]; ISOC2 (BioGRID) [PMID 21516116]; ITPR1 (BioGRID) [PMID 33961781]; ITPR3 (BioGRID) [PMID 33961781]; ITPRID2 (BioGRID) [PMID 33961781]; JOSD1 (BioGRID) [PMID 33961781]; KDELR2 (BioGRID) [PMID 33961781]; KDM3B (BioGRID) [PMID 33961781]; KHDC4 (IntAct/BioGRID) [PMID 28514442]; KIF23 (BioGRID) [PMID 31586073]; KIF2C (BioGRID) [PMID 33961781]; KIR3DS1 (IntAct/BioGRID) [PMID 26186194, 28514442, 33961781]; KLHL11 (BioGRID) [PMID 33961781]; LDB1 (BioGRID) [PMID 33961781]; LGALS7 (BioGRID) [PMID 24981860]; LGALS7B (BioGRID) [PMID 24981860]; LIG3 (BioGRID) [PMID 33961781]; LRCH1 (BioGRID) [PMID 33961781]; LRCH2 (BioGRID) [PMID 33961781]; MAPK4 (IntAct/BioGRID) [PMID 21988832]; MAPRE1 (IntAct/BioGRID) [PMID 26496610]; MAST1 (IntAct/BioGRID) [PMID 32707033]; MBNL1 (BioGRID) [PMID 33961781]; MFHAS1 (IntAct/BioGRID) [PMID 29513927]; MKI67 (IntAct/BioGRID) [PMID 26949251].
CALML3 interacts with MTMR7 (BioGRID) [PMID 33961781]; MTPAP (BioGRID) [PMID 33961781]; MUS81 (BioGRID) [PMID 33961781]; MYC (BioGRID) [PMID 35013218]; MYH9 (IntAct/BioGRID) [PMID 26496610]; MYO10 (IntAct/HPRD) [PMID 11278607, 18570893, 25416956]; MYO1C (BioGRID) [PMID 33961781]; NAA50 (BioGRID) [PMID 33961781]; NHLRC2 (BioGRID) [PMID 31594818]; NRSN1 (BioGRID) [PMID 33961781]; NT5C3A (BioGRID) [PMID 33961781]; NUDT3 (BioGRID) [PMID 33961781]; OBSL1 (BioGRID) [PMID 31343991]; OR2A4 (BioGRID) [PMID 33961781]; OR51E2 (IntAct/BioGRID) [PMID 26186194, 28514442]; P2RX6 (BioGRID) [PMID 33961781]; PCP4 (BioGRID) [PMID 33961781]; PDE4DIP (IntAct/BioGRID) [PMID 28514442, 33961781]; PDLIM5 (BioGRID) [PMID 33961781]; PDLIM7 (IntAct/BioGRID) [PMID 26496610, 28514442]; PEMT (BioGRID) [PMID 33961781]; PHAF1 (IntAct/BioGRID) [PMID 26186194, 28514442]; PHF11 (BioGRID) [PMID 33961781]; PHKG2 (BioGRID) [PMID 35271311]; PI4KA (IntAct/BioGRID) [PMID 28514442].
CALML3 interacts with PIGT (BioGRID) [PMID 33961781]; PIK3CA (IntAct) [PMID 34591642]; PIM3 (IntAct/BioGRID) [PMID 32707033]; PINK1 (BioGRID) [PMID 33961781]; PKN3 (BioGRID) [PMID 33961781]; PLD5 (BioGRID) [PMID 33961781]; PLEKHA4 (BioGRID) [PMID 31091453]; PLEKHA5 (BioGRID) [PMID 33961781]; PML (BioGRID) [PMID 33961781]; POC5 (IntAct/BioGRID) [PMID 28514442, 30845169, 33961781]; POLG2 (BioGRID) [PMID 33961781]; PPP1CB (IntAct/BioGRID) [PMID 26496610]; PPP1CC (IntAct/BioGRID) [PMID 26496610]; PPP2R2B (BioGRID) [PMID 33961781]; PRKN (BioGRID) [PMID 24244333]; PTDSS1 (BioGRID) [PMID 33961781]; PYHIN1 (IntAct/BioGRID) [PMID 26186194, 28514442]; QSER1 (BioGRID) [PMID 33961781]; RAB11B (IntAct/BioGRID) [PMID 26186194, 28514442]; RAC3 (BioGRID) [PMID 33961781]; RAD21 (BioGRID) [PMID 22145905]; RASSF2 (IntAct/BioGRID) [PMID 24366813]; RBM24 (IntAct/BioGRID) [PMID 26186194, 28514442]; RESF1 (BioGRID) [PMID 33961781]; RHBDD1 (BioGRID) [PMID 33961781].
CALML3 interacts with RIPPLY3 (BioGRID) [PMID 33961781]; RNF115 (BioGRID) [PMID 33961781]; RNF8 (BioGRID) [PMID 35831895]; RSPH10B2 (IntAct/BioGRID) [PMID 26186194, 28514442]; SAMD1 (BioGRID) [PMID 33961781]; SARAF (BioGRID) [PMID 33961781]; SATB2 (BioGRID) [PMID 33961781]; SCAF11 (BioGRID) [PMID 33961781]; SCAF8 (BioGRID) [PMID 33961781]; SCAMP2 (BioGRID) [PMID 33961781]; SCN3B (BioGRID) [PMID 33961781]; SEMG2 (IntAct/BioGRID) [PMID 28514442]; SF3A1 (IntAct/BioGRID) [PMID 28514442]; SFMBT1 (IntAct/BioGRID) [PMID 24981860]; SGIP1 (BioGRID) [PMID 33961781]; SH2D4A (BioGRID) [PMID 33961781]; SINHCAF (IntAct/BioGRID) [PMID 28514442, 33961781]; SKA2 (BioGRID) [PMID 33961781]; SLC25A6 (BioGRID) [PMID 33961781]; SLC37A4 (BioGRID) [PMID 33961781]; SLX4 (IntAct) [PMID 19596235]; SNW1 (BioGRID) [PMID 33961781]; SQOR (BioGRID) [PMID 33961781]; SRPK1 (IntAct/BioGRID) [PMID 32707033]; SRRT (BioGRID) [PMID 33961781].
CALML3 interacts with SSBP2 (BioGRID) [PMID 33961781]; SSUH2 (BioGRID) [PMID 33961781]; ST6GALNAC6 (BioGRID) [PMID 33961781]; STMN3 (BioGRID) [PMID 33961781]; STX17 (BioGRID) [PMID 33961781]; SUGP1 (BioGRID) [PMID 33961781]; SUSD3 (IntAct/BioGRID) [PMID 26186194, 28514442]; TANK (IntAct/BioGRID) [PMID 30561431]; TCEAL8 (BioGRID) [PMID 33961781]; TERF2IP (IntAct/BioGRID) [PMID 21044950]; TEX14 (IntAct/BioGRID) [PMID 32707033]; TEX35 (IntAct/BioGRID) [PMID 26186194, 28514442]; TIFAB (IntAct) [PMID 32101751]; TMEM31 (BioGRID) [PMID 33961781]; TMEM74 (BioGRID) [PMID 33961781]; TNFRSF19 (IntAct/BioGRID) [PMID 28514442]; TNNC2 (BioGRID) [PMID 33961781]; TPP2 (BioGRID) [PMID 33961781]; UBE3B (BioGRID) [PMID 33961781]; UNC13B (BioGRID) [PMID 33961781]; UPK1A (BioGRID) [PMID 33961781]; USF2 (BioGRID) [PMID 33961781]; USP1 (IntAct/BioGRID) [PMID 19615732]; USP15 (IntAct/BioGRID) [PMID 19615732]; VTI1B (BioGRID) [PMID 26186194].
CALML3 interacts with YJU2 (IntAct/BioGRID) [PMID 26186194, 28514442]; ZC3HC1 (BioGRID) [PMID 33961781]; ZDHHC19 (BioGRID) [PMID 33961781]; ZFPL1 (BioGRID) [PMID 33961781]; ZNF280C (BioGRID) [PMID 33961781]; ZNF354C (IntAct/BioGRID) [PMID 28514442]; ZSCAN12 (IntAct/BioGRID) [PMID 28514442].